Organism: Candida albicans SC5314
Source: Gene Ontology annotations
Aspect: molecular function
Evidence codes: IBA biological aspect of ancestor

Genes annotated directly (1):
- TIF3 (Tif3p): enables, IBA

GO term: RNA strand-exchange activity
Facilitates the displacement of one strand of an RNA-RNA duplex and its replacement with a different strand of higher complementarity.
Identifier: GO:0034057
Parent terms: is a double-stranded RNA binding; is a single-stranded RNA binding
